Organism: Caenorhabditis elegans
Source: Gene Ontology annotations
Aspect: molecular function
Evidence codes: IBA biological aspect of ancestor

Genes annotated directly (1):
- C56G2.15 (N-acetyltransferase domain-containing protein): enables, IBA

GO term: acetyl-CoA binding
Binding to acetyl-CoA, an acyl-CoA having acetyl as its S-acetyl component.
Identifier: GO:1905502
Synonyms: acetyl-coenzyme A binding
Parent terms: is a acyl-CoA binding
